# hyperthyroidism

Organism: Caenorhabditis elegans
Source: Alliance of Genome Resources disease annotations
Evidence codes: IEA electronic annotation

A thyroid gland disease that involves an over production of thyroid hormone.

Associated genes (63):
- ced-3 (Cell death protein 3 subunit p17): marker via orthology, IEA based on Casp3 (Rno)
- cpl-1 (Cathepsin L-like): marker via orthology, IEA based on Ctsl (Rno)
- ctl-1 (Catalase-2): marker via orthology, IEA based on Cat (Rno)
- ctl-2 (Peroxisomal catalase 1): marker via orthology, IEA based on Cat (Rno)
- ctl-3 (Catalase): marker via orthology, IEA based on Cat (Rno)
- cts-1 (putative citrate synthase, mitochondrial): implicated via orthology, IEA based on Cs (Rno)
- daf-2 (Insulin-like receptor subunit beta;Protein kinase domain-containing protein;receptor protein-tyrosine kinase): marker via orthology, IEA based on Igf1r (Rno)
- fshr-1 (G-protein coupled receptors family 1 profile domain-containing protein): implicated via orthology, IEA based on tshr (Dre)
- glb-14 (Globin domain-containing protein): marker via orthology, IEA based on Mb (Rno)
- glb-34 (Globin domain-containing protein): marker via orthology, IEA based on Mb (Rno)
- gpx-3 (Glutathione peroxidase 3): implicated via orthology, IEA based on Gpx1 (Rno)
- gpx-4 (Glutathione peroxidase): implicated via orthology, IEA based on Gpx1 (Rno)
- gpx-5 (Glutathione peroxidase): implicated via orthology, IEA based on Gpx1 (Rno)
- gsr-1 (Glutathione reductase, mitochondrial): marker via orthology, IEA based on Gsr (Rno)
- ifa-1 (Intermediate filament protein A;Intermediate filament protein ifa-1): marker via orthology, IEA based on Vim (Rno)
- ifa-3 (Intermediate filament protein ifa-3): marker via orthology, IEA based on Vim (Rno)
- mcm-7 (DNA replication licensing factor MCM7): marker via orthology, IEA based on Mcm7 (Rno)
- mop-25.1 (Mo25 family protein): marker via orthology, IEA based on Cab39 (Rno)
- mop-25.2 (MO25-like protein 2): marker via orthology, IEA based on Cab39 (Rno)
- mthf-1 (putative methylenetetrahydrofolate reductase (NADPH)): marker via orthology, IEA based on Mthfr (Rno)
- nex-2 (Annexin): marker via orthology, IEA based on Anxa5 (Rno)
- nhx-1 (Sodium/hydrogen exchanger): marker via orthology, IEA based on Slc9a1 (Rno)
- par-4 (Serine/threonine-protein kinase par-4): marker via orthology, IEA based on Stk11 (Rno)
- pbo-4 (Na(+)/H(+) exchanger protein 7): marker via orthology, IEA based on Slc9a1 (Rno)
- sex-1 (Steroid hormone receptor family member cnr14): marker via orthology, IEA based on Nr1d1 (Rno)
- sod-1 (Superoxide dismutase): implicated via orthology, IEA based on Sod1 (Rno)
- sod-5 (Superoxide dismutase): implicated via orthology, IEA based on Sod1 (Rno)
- srp-2 (Serpin domain-containing protein): marker via orthology, IEA based on SERPINE1 (Hsa)
- srp-6 (Serpin domain-containing protein): marker via orthology, IEA based on Serpina7 (Rno)
- srp-7 (Serpin domain-containing protein): marker via orthology, IEA based on Serpina7 (Rno)
- srp-8 (Serpin domain-containing protein): marker via orthology, IEA based on SERPINE1 (Hsa), Serpina7 (Rno)
- ugt-10 (glucuronosyltransferase): marker via orthology, IEA based on Ugt1a1 (Rno)
- ugt-12 (glucuronosyltransferase): marker via orthology, IEA based on Ugt1a1 (Rno)
- ugt-13 (glucuronosyltransferase): marker via orthology, IEA based on Ugt1a1 (Rno)
- ugt-15 (UDP-glucuronosyltransferase): marker via orthology, IEA based on Ugt1a1 (Rno)
- ugt-16 (UDP-glucuronosyltransferase): marker via orthology, IEA based on Ugt1a1 (Rno)
- ugt-17 (glucuronosyltransferase): marker via orthology, IEA based on Ugt1a1 (Rno)
- ugt-18 (UDP-glucuronosyltransferase): marker via orthology, IEA based on Ugt1a1 (Rno)
- ugt-19 (glucuronosyltransferase): marker via orthology, IEA based on Ugt1a1 (Rno)
- ugt-20 (glucuronosyltransferase): marker via orthology, IEA based on Ugt1a1 (Rno)
- ugt-21 (UDP-glucuronosyltransferase): marker via orthology, IEA based on Ugt1a1 (Rno)
- ugt-22 (UDP-glucuronosyltransferase): marker via orthology, IEA based on Ugt1a1 (Rno)
- ugt-23 (UDP-glucuronosyltransferase): marker via orthology, IEA based on Ugt1a1 (Rno)
- ugt-25 (UDP-glucuronosyltransferase): marker via orthology, IEA based on Ugt1a1 (Rno)
- ugt-26 (UDP-glucuronosyltransferase): marker via orthology, IEA based on Ugt1a1 (Rno)
- ugt-27 (UDP-glucuronosyltransferase): marker via orthology, IEA based on Ugt1a1 (Rno)
- ugt-29 (glucuronosyltransferase): marker via orthology, IEA based on Ugt1a1 (Rno)
- ugt-32 (glucuronosyltransferase): marker via orthology, IEA based on Ugt1a1 (Rno)
- ugt-34 (glucuronosyltransferase): marker via orthology, IEA based on Ugt1a1 (Rno)
- ugt-44 (glucuronosyltransferase): marker via orthology, IEA based on Ugt1a1 (Rno)
- ugt-45 (glucuronosyltransferase): marker via orthology, IEA based on Ugt1a1 (Rno)
- ugt-46 (Putative UDP-glucuronosyltransferase ugt-46;glucuronosyltransferase): marker via orthology, IEA based on Ugt1a1 (Rno)
- ugt-47 (Putative UDP-glucuronosyltransferase ugt-47): marker via orthology, IEA based on Ugt1a1 (Rno)
- ugt-48 (Putative UDP-glucuronosyltransferase ugt-48): marker via orthology, IEA based on Ugt1a1 (Rno)
- ugt-49 (UDP-glucuronosyltransferase): marker via orthology, IEA based on Ugt1a1 (Rno)
- ugt-50 (Putative UDP-glucuronosyltransferase ugt-50;UDP-glucuronosyltransferase;glucuronosyltransferase): marker via orthology, IEA based on Ugt1a1 (Rno)
- ugt-61 (UDP-glucuronosyltransferase): marker via orthology, IEA based on Ugt1a1 (Rno)
- ugt-62 (UDP-glucuronosyltransferase): marker via orthology, IEA based on Ugt1a1 (Rno)
- ugt-66 (UDP-glucuronosyltransferase): marker via orthology, IEA based on Ugt1a1 (Rno)
- ugt-67 (glucuronosyltransferase): marker via orthology, IEA based on Ugt1a1 (Rno)
- ugt-7 (glucuronosyltransferase): marker via orthology, IEA based on Ugt1a1 (Rno)
- ugt-8 (glucuronosyltransferase): marker via orthology, IEA based on Ugt1a1 (Rno)
- ZK563.2 (Sodium-dependent phosphate transport protein 2B): marker via orthology, IEA based on Slc34a1 (Rno)

Further genes annotated to more specific terms (19):
pat-3, slc-25A42, Y45G12C.3, F56A4.4, gst-23, gst-10, gst-1, unc-104, nhr-209, cah-3, nhr-48, fkb-2, F56A4.3, daf-12, gst-41, ptpn-22, gst-25, cah-6, cah-5

Identifier: DOID:7998
Synonyms: hyperthyroid; overactive thyroid; primary hyperthyroidism
Parent terms: is a thyroid gland disease
Child terms with annotated genes: nonautoimmune hyperthyroidism (1); familial gestational hyperthyroidism (1); selective pituitary thyroid hormone resistance (1); Graves' disease (27)
